transmembrane receptor protein tyrosine kinase adaptor activity
Macaca mulatta, Gene Ontology annotations

The binding activity of a molecule that brings together a transmembrane receptor protein tyrosine kinase and one or more other molecules, permitting them to function in a coordinated way.

Identifier: GO:0005068
Synonyms: transmembrane receptor protein tyrosine kinase adaptor protein activity
Parent terms: is a signaling receptor complex adaptor activity; is a receptor tyrosine kinase binding
Aspect: molecular function
Evidence codes: IBA biological aspect of ancestor; IEA electronic annotation

Genes annotated directly (3):
- FRS2 (fibroblast growth factor receptor substrate 2): enables, IEA; IBA
- STAP1 (signal transducing adaptor family member 1): enables, IEA
- GRB2 (growth factor receptor bound protein 2): enables, IEA

Genes annotated directly: enables, IBA (5):
FRS3, GAB4, IRS1, IRS4, SH2B3

Genes annotated directly: enables, IBA; IEA (6):
DOK2, GAB2, IRS2, SH2B2, SHC1, TRADD
